Cbz-val-phe-H
Homo sapiens, DSigDB

Evidence: ChEMBL activity

Targets (2):
- CYP3A4 (cytochrome P450 family 3 subfamily A member 4): AC50 6309.57 nM; Potency 6309.6 nM
- DRD1 (dopamine receptor D1): Potency 2059.5 nM
